Organism: Homo sapiens
Source: miEAA, miRTarBase mature

microRNAs (15):
- hsa-miR-1277-5p
- hsa-miR-190a-3p
- hsa-miR-2115-3p
- hsa-miR-3074-3p
- hsa-miR-329-3p
- hsa-miR-361-5p
- hsa-miR-362-3p
- hsa-miR-3941
- hsa-miR-4494
- hsa-miR-4789-3p
- hsa-miR-4789-5p
- hsa-miR-499b-5p
- hsa-miR-5011-5p
- hsa-miR-603
- hsa-miR-8485

microRNA set: KYNU
